Organism: Homo sapiens
Source: ChEA3 tissue library, cervix
Content: genes co-expressed with the factor in samples of this tissue

Co-expressed genes (300):
RP11-1070B7.3, BDP1, CHD1, TOR1AIP2, SHPRH, PHIP, MRE11, TRPM7, CEP350, N4BP2L2, SCAF11, SMCHD1, GDAP2, GK5, CEP295, SCML1, KDM5A, SLC35F5, ZNF644, RP11-475E11.2, MPHOSPH9, ARID2, SENP6, TUT4, NHLRC2,
CEP57, ZNF714, AC092881.1, RP11-737O24.3, ZNF451, ANGEL2, PUS7L, RANBP2, SCAI, RIF1, AGO3, UBE3A, S100PBP, DCAF13P3, USP34, UGGT2, MCM8, ATAD5, ABCA5, RGPD8, CCDC144BP, TAS2R3, ATM, USP33, SMARCE1P1,
MTBP, WAPL, BRWD1, FRA10AC1, CCNJP2, ANAPC10P1, SREK1, REV3L, CEP83, ZBTB37, DDX52, RNF19A, KCTD9P1, BRCA2, AKAP9, CHD9, RP11-477E3.2, RPL31P58, RP11-365O16.5, CCNT2, JMY, PTPN4, DMXL2, NOC3L, UBR3,
METTL21AP1, PPIP5K2, NAA25, METTL8, ETNK1, BIRC6, PATJ, ATR, PHF3, MATR3, ZBED6, RP11-445J14.1, PMS1, MON2, THOC1, LTN1, RAB3GAP2, PDE4D, ZNF780A, BRCA1, PIK3C2A, ZNF37BP, MTR, SLC4A7, RC3H1,
ZNF562, KNTC1, UBR2, POTEF, SLC60A2, RALGAPA1, KLHL15, CPLANE1, RP11-578F21.1, USP37, GOLGB1, ZDBF2, U2SURP, PANK3, CEP97, RO60, RP11-72B4.2, POLQ, VPS13C, PTGR2, MYLK3, DMXL1, ZNF121, RP11-567O18.1, RP11-210N13.1,
FANCB, EFCAB13, CLK4, RPGRIP1L, CEP290, POC1B, AHCTF1, CHML, TAS2R31, IQCB1, BRIP1, ALG10B, SLC25A36, MGA, SF3B1, LIN7C, TTC19, RAPGEF6, DMTF1, FAM76B, RP4-728D4.3, SLC25A16, SENP5, PRKDC, HECTD2,
PCNX1, ZNF252P, TAF1D, HELZ, AEBP2, TAS2R50, AC011330.5, GGNBP2, PRPF40A, NFX1, USP9X, DCP2, WDR11, PIKFYVE, ANKRD36, CEPT1, ALPK2, TARBP1, SRSF10, UBR1, ZGRF1, ANKRD26, ATP5PBP1, RP11-674I16.2, ERCC6L2,
MKLN1, ZYG11A, ZNF639, ZNF37A, AC007394.3, RANBP17, RP11-556O9.4, CCT6A2P, ANKHD1, UBN2, THOC2, RUFY2, TAS2R4, GEN1, USP24, ZDHHC17, NF1, SNX13, KDM4C, RP11-177N22.2, RALGAPA1P1, PLEKHA1, GTF2H2, HMGB3P21, NDUFB4P1,
PHF20L1, RPL7L1P12, RNF115, FBXL4, CNTLN, RP1-315G1.1, WASHC4, MAP3K2, CAPN7, NUP155, ZC3H11A, RHEBP3, RP11-568G11.4, UTRN, REV1, BMPR1A, DNM1L, MLH3, GTF2H2C_2, DENND5B, RP11-203I2.2, WDR33, CEP78, RP11-176H8.1, VPS13A,
HELLS, ODF2L, ZRANB3, ZMYM2, SPG11, BLM, FSD1L, ANKRD10, VPS26BP1, DNAJC10, MDM4, ZNG1F, AC002553.4, OR7E162P, CDC42P1, CRBN, ZBED5, FBXL20, DOP1A, SMAD2, HMGB3P14, RP11-384B12.3, DGKE, AQP11, GAPVD1,
SMIM18, AL356585.1, AL356585.2, EXPH5, PRTG, RBM39, ICE2, CEP76, TAS2R15P, MRPL42, RICTOR, RP11-123N4.4, CREBZF, ZNF460, TAS2R19, RPAIN, RP11-107K17.2, RP11-956A19.1, HERC2P9, SPIN3, BTAF1, RPS20P15, YTHDC2, SDHCP3, CTD-3236F5.1,
TTC14, TRAPPC8, SLC16A4, NAA16, SPICE1, SCO1, OTULIN, RP11-211A18.2, YAF2, ASH1L, CARF, EIF3FP1, TAS2R64P, ASPM, S100G, RP11-322D14.1, ATAD1, NABP1, VPS8, AC069063.2, RPL7L1P2, CEP95, CCDC14, ZNG1A, ANKRD36B

Transcription factor: ZFX (zinc finger protein X-linked)
